GO term: regulation of clathrin-dependent endocytosis
Species: Homo sapiens
Database: Gene Ontology annotations
Description: Any process that modulates the frequency, rate or extent of clathrin-mediated endocytosis.
Identifier: GO:2000369
Synonyms: regulation of clathrin coated pit-dependent endocytosis; regulation of clathrin-mediated endocytosis
Parent terms: is a regulation of receptor-mediated endocytosis
Regulates: regulates clathrin-dependent endocytosis
Child terms with annotated genes: negative regulation of clathrin-dependent endocytosis (4); positive regulation of clathrin-dependent endocytosis (3)
Aspect: biological process
Evidence codes: IBA biological aspect of ancestor; IDA direct assay; IEA electronic annotation; IMP mutant phenotype; NAS non-traceable author statement; TAS traceable author statement

Genes annotated directly (10):
- AAK1 (AP2 associated kinase 1): involved in, IMP PMID:17494869; IDA PMID:18657069; IBA
- TNK2 (tyrosine kinase non receptor 2): involved in, IDA PMID:18262180
- PIK3CB (phosphatidylinositol-4,5-bisphosphate 3-kinase catalytic subunit beta): involved in, TAS PMID:21321382
- HIP1R (huntingtin interacting protein 1 related): involved in, NAS PMID:17318189
- SH3GL3 (SH3 domain containing GRB2 like 3, endophilin A3): involved in, IEA
- USH1G (USH1 protein network component sans): involved in, IMP PMID:24608321
- SMAP1 (small ArfGAP 1): involved in, IBA
- BMP2K (BMP2 inducible kinase): involved in, IBA
- CCDC32 (coiled-coil domain containing 32): involved in, IDA PMID:33859415
- SNAP91 (synaptosome associated protein 91): acts upstream of or within, IMP PMID:16254249

Shown not to apply (1):
- PROM2 (prominin 2): involved in, IDA PMID:23583380

Further genes annotated to more specific terms (6):
DAB2, DGKD, NEU3, UBQLN2, UNC119, WASL
